Organism: Homo sapiens
Source: Enrichr library Azimuth 2023
Set type: marker genes of a cell type
Resource: https://azimuth.hubmapconsortium.org/

Genes (9):
KLRC1, KLRC2, KLRC3, NCAM1, NCR1, SH2D1B, SPTSSB, XCL2, ZMAT4

Gene set: Tonsil-L1-Natural Killer
